Organism: Homo sapiens
Source: TFLink, small- and large-scale evidence (part 2 of 3)

Targets, continued:
ENTR1, SSH2, RAD51B, RPS3, GGPS1, TAF2, INVS, CAPN7, CLTC, TFF1, AIMP2, GLRX5, GSAP, DEPTOR, GPATCH8, TM2D2, SPINK8, ALDH1A2, XRCC3, STX6, NUP37, ZNF597, PFKM, CASZ1, TARBP2,
MAMDC2, LTF, RNF180, STAG3, GPRIN1, LDHA, SLC35B4, PTS, DNAAF19, CTF1, TMEM140, TCF7L2, MEIKIN, PCNX3, FBXO28, TUFT1, BET1L, ZNF81, MAU2, LRTOMT, CEP126, FAM219A, MRPS18A, MYO9A, ZBTB35,
POP1, TMEM43, GREM2, CDK17, TLL2, AHCY, OTUD6B, ADRB1, HEG1, ST6GALNAC1, CLEC3B, GTPBP2, DIP2B, TTF2, ARIH1, ATAD3B, PIGO, PSMD8, ANKRD16, IL6, GSTK1, FYB2, INTS15, TMEM44, PJA2,
KPTN, RIC1, EIF2AK1, STX18, GOLPH3, SIRT5, PDXP, TTLL12, GPRASP3, ORMDL1, EEIG2, SIRT6, MMP23B, CARF, PCDHB5, ZNF808, SPINT3, SNAP25, EPN1, PTGR1, KCNJ3, MTRNR2L5, FBXO46, ZNF224, TBC1D14,
TMEM52B, ZNF682, SHMT2, APOOL, NDUFA9, DRAM1, RBIS, ATAD5, RNF7, AARS2, MAN2A2, PXMP4, FRMD5, CDK5RAP2, MTMR11, ESR1, GTF3C3, TMEM184C, CYB5D2, DOLK, CD163L1, EVA1A, ZFP36L2, RPL7L1, HIKESHI,
TMCO6, DNAJC8, RFX4, HAS2, FAM133B, FKBP8, PCBD1, IGF2BP3, FAM117B, ERH, ACOT8, TSPYL1, CENPS-CORT, GRM2, USP34, SETDB2, TULP4, IFI6, NDUFS7, SNRNP70, PCDH10, SLC30A9, ADORA2A, RASSF6, KLHL6,
TTLL7, GNPNAT1, UBE2G1, CARMIL1, PURG, ZNF490, MBTPS1, AKAP1, ZRANB2, LDLRAD2, TMCC1, SOX12, SLC4A8, ZNF322, SMARCA1, ZFYVE28, MYL11, POLR1A, WDR89, FLCN, NR4A3, ACTRT3, SLC4A1, MZT1, CRIPAK,
H2BC13, SLC25A42, F5, KRTAP4-5, NTM, GNPTAB, TBL1Y, KDM6A, MAP9, XPO7, PAK4, BIVM-ERCC5, ST8SIA3, CNIH3, MAGEF1, NCAPG, VOPP1, PPP2R5E, DENND2A, TRAPPC14, MFAP3, NSL1, WNK3, ZNF382, COPS7A,
DMTF1, SLC27A5, OR4K5, DNAJC25, EAF1, CRLS1, TCERG1, CCDC198, CYB5B, CLCA1, GXYLT1, CENPN, ARHGAP1, DDI2, TMTC4, NAA35, RBM43, CATSPERB, MAP2K1, DNAJC2, PRDM1, ERICH6B, RAB30, LPAR4, ZNF564,
ZNF326, BCAM, ZNRD2, RPGRIP1, GYS1, MCM10, RGL2, ARL15, NUP98, SYMPK, MCM3AP, ZNF547, TTC39B, DNAAF11, ZNF77, ZBTB6, CD55, SIRT4, ZNF511, FAM204A, LATS1, ITGB8, RAB5B, CWC27, STARD3NL,
SLC25A53, MRM3, MDM4, KATNBL1, FOS, RNASEH2A, ATP6V1E2, GYG2, LSM5, SLC15A4, ZNF773, EFHD1, ADAM15, NODAL, ANKRD23, SLC9A1, NPW, AGXT, CLASP1, GRIPAP1, KLHDC8B, WDR73, ATP5PF, ALDH2, THNSL1,
BCAS3, TRIM3, RPS6KA6, TXN2, TBCE, USP21, C19orf73, GLG1, RAD18, CHTOP, PRR5, FAM218A, FAM32A, SLC25A51, ACTR1A, GABRE, NTHL1, ARMC2, MACF1, IGLV3-12, MRPL37, MTMR4, ZSWIM8, ZNF485, GGACT,
LIPT2, SBDS, PLEKHA4, LOC645967, NDUFS6, ATAD2B, UBAP1, TYMP, ZSWIM4, MAP3K19, OR10G7, OSBPL11, IGF1R, NOXO1, CDC20, PLPP6, SF3B2, SCN9A, ANKRD26, RAB3GAP1, ANAPC13, EPHA1, NPAS4, PIK3C2B, RBM42,
TOMM70, ITGA11, ATXN7L3B, PRR18, SLC29A1, PGLS, CDIPT, TRIB3, SCARB2, CLN6, VPS11, CITED4, UBQLN2, SEMA4F, SPNS3, WDR90, B4GALT5, SLC16A7, MGAT4B, C8orf44, BLVRB, PCSK4, FUBP3, TIMM10, MICALL1,
ABCG1, TSG101, AUP1, ZFPL1, ANG, CSGALNACT2, POU4F2, EEF1B2, RB1, PAAT, RPL36A, NFE2L2, NHERF1, SNED1, TP53, DIO2, TMEM107, CTDSP2, HNRNPA3, ARL14EPL, NUDT9, BTN3A1, SNX18, ZNF324, VIP,
ATP5PD, SLC25A11, BTN3A3, CORO2B, MX1, FGL2, KRTAP21-3, SYNGR2, UGT2B15, SSBP2, VLDLR, APBA3, KMT2D, ZNF343, SMPD3, GNPTG, CCT7, FRA10AC1, PON1, SLC66A2, MELTF, IWS1, EXOSC9, TSNARE1, MAB21L3,
DIRAS2, ZNF674, TADA1, DNM2, COG5, CDKN1B, ORAI1, PANX1, ZNF782, LSM1, NOX1, ZSCAN16, PSMD3, LYNX1-SLURP2, FDX2, PPP6R1, CLGN, DDO, SFI1, ZBTB7B, PSMD9, RHOT1, ZFAND1, C1QTNF6, CALM2,
MYNN, KPNA4, GLRA3, ANKRD10, MUC1, ZNF732, ZSCAN21, DYNLT4, ELOB, NWD1, ANO3, HSF4, NME1, CRIPTO, TMED1, CTH, FZD2, PNMA8C, MARK3, ZNF92, PRPS1, NARS2, DTL, HSPB3, SPPL3,
DNAJC17, MEF2D, WDFY1, CMC1, PAPOLG, SCGB2A1, ELOVL2, METTL26, SLC4A7, ZNF550, CLNK, ZNF362, ZSWIM3, RNASE4, OMA1, UNK, CNOT11, TICAM2, TP53I13, THOC7, TTC3, SLC39A9, DCXR, VCAM1, ZNF79,
FBH1, BMF, TMEM147, CDCP1, DUS1L, FHIP2A, C10orf143, ZKSCAN2, ZNF112, TESK1, ARHGEF17, ZNF488, CDKAL1, GBF1, AARSD1, PLCG2, CACNA1S, TMEM201, ETFDH, GTF2H1, MS4A18, DDX10, ULK2, NFIA, ZNF367,
RPL7A, DUSP18, OIP5, IFT70B, SEPTIN3, HMGN2, IER5L, SPPL2A, ARC, SLC46A3, BBS4, FAM117A, KLHL3, EBAG9, ZNF579, ANGPTL4, NPNT, C11orf68, DHCR24, PTPRK, MOB2, FAM24B, SMG5, ANKRD28, LMBRD1,
MRPL50, DEPP1, SLC36A3, MAPKAPK5, RRAS, PPP3CB, ORC2, FAR1, EPCAM, FANCD2, ALG2, ZNF691, AMDHD1, BST1, EMSY, SNRPF, TRAPPC13, WBP4, DGAT1, TERF2, TRAV25, ADAT1, NCBP2AS2, PSTPIP2, FBN1,
XRCC6, FAHD2A, SMUG1, MAFA, TAF12, FAM149A, WDR4, DNMT1, GABPA, RFXANK, COG8, GNAT3, TTC21A, TMEM38A, CGGBP1, LMLN, USP1, TLN2, HERC3, LYN, ATP5MC1, ZNF160, LRIF1, DZIP1, WAPL,
RSL24D1, IMPG1, HNRNPC, REV3L, FGD4, USP9X, OGFOD1, UBTF, TRAV2, CMTR2, CPSF6, NCOA4, SEMA3G, OR5B2, TRMT2A, CDC25A, DCAF7, ATP13A1, MEF2B, LRRIQ3, CDC5L, ARFGEF3, LRP11, PORCN, TTC1,
CAPRIN2, PLAT, TMEM192, SPATA6, BLCAP, DGKA, TEX9, ZNF134, NDUFB7, ABCC8, RUSC2, DCPS, SNAP29, ALOX15, B3GNT9, CNOT12, KLK13, GPT2, TRIM24, AP5S1, PICK1, RIBC1, E2F7, PM20D2, FBL,
DNAJC12, KDM5C, SETD5, NDUFB8, BACE1, ANTXRL, CDC50A, NFS1, ITGA6, TTR, C19orf12, BTBD8, PARN, PSMD10, ZNF865, DIAPH1, ANKHD1-EIF4EBP3, FZD5, PPAN, PSKH2, PMEL, SLC26A9, ZNF555, CAMK2G, TSLIG1,
TRIM29, SLC30A10, TCEA1, GTF2H3, JAGN1, PARP9, GPATCH2L, RECQL5, ZBTB1, PPP2R3C, TMEM245, EMX1, RBM10, GP2, M6PR, RPS27, MMP2, SERINC3, ZNF33B, SUGCT, CASC3, GNAI2, NES, CHERP, KRT18,
NDUFS5, TNNC2, FBXO24, ZP1, COX6B1, ANKRD17, RSF1, TRAJ37, ZBED8, ESAM, SRPRA, CBLIF, TCP11L2, PPIP5K2, BCAS4, SH3TC2, SMIM13, HEATR3, SLC2A2, SCN5A, IP6K1, CCNB1IP1, RUBCN, P4HB, RCOR1,
ADD1, MCF2L2, TOR3A, PCDH12, WIPF2, ARID1A, RPS21, GP9, CEP44, TPD52L1, ZNF721, MDH1B, ACP6, SLC39A3, RETREG1, TMPRSS15, EPG5, CFAP65, ZNF43, PNP, POLA2, SLC35E3, PPIH, CCDC93, COL27A1,
MXD4, CEPT1, KIAA0586, MRPS10, CACTIN, CCNC, SYT4, PRPF31, OR4D6, IMPA1, TMEM50B, PREP, PLD1, SLC6A17, DCAF10, TNRC6C, UBE4A, CNOT2, RPGR, GMPR2, PLCH1, DNAJC13, N4BP3, PCDHA8, ADPRM,
C11orf97, SLC1A4, STIMATE-MUSTN1, SDK2, TXLNA, GLRA1, SYS1-DBNDD2, RASD2, SAP30L, ANKRA2, EIF4H, ANKLE2, PALM, GLRX2, GNAZ, MYO1D, CIAO2A, VPS35, RPSA, SBK3, NSG2, MARCKSL1, ARB2A, TFF3, FNTB,
PSME1, IGSF9, FPGT, PIGK, PDX1, MYL6, ARHGEF26, CEP15, FYN, ST6GALNAC5, PDIA4, IVL, TTK, DAPK3, WDR59, GREB1, SNX27, FFAR3, EEF1AKMT4-ECE2, ELOC, TIAL1, CBR1, ZNF16, PNKD, PIGL,
ODAM, FBXW9, PGM2L1, NIPAL1, MTHFD2, ERLN, TWF2, APOBEC4, CFAP53, COG4, JARID2, SNAI2, KLHL26, MRPS14, CASR, INTS11, HIBCH, PIGF, POC1A, LYPD5, XAGE5, CSF3, PGPEP1L, NFATC2IP, SUPT6H,
ZMYM3, ZNF500, SH3GL1, HOXC4, RLIM, RPS19, SMOX, GOLGB1, NUPR1, STAP1, BCAR3, TOM1, SLC38A10, ZNF189, B4GALT6, MLLT11, ASPHD1, TCF12, INTS12, RPL32, FOXN2, ZNF487, AAMP, B9D2, HUS1,
GPBP1L1, PHC1, CCDC157, SPTLC2, THOC1, LIAT1, LPAR6, ATF2, TSPAN33, GDE1, ETHE1, TRPC4, ZNF589, WWTR1, HECTD2, MOB4, ATP6V1G1, MTMR14, SLC35D4, CCT8, RORA, KRTAP20-4, N4BP2L2, ATRIP, TXK,
MAP1A, SIRT2, GTPBP3, MZT2A, MOSMO, BIK, OR51D1, TMEM256-PLSCR3, PPRC1, PCDHB6, ATG4C, DDX46, CCR2, PABPN1, HERC1, PRRC1, GEMIN6, CCDC61, AP1S2, DCAF16, SYCE3, MTERF4, RIN1, OST4, TIMM44,
SEMA3E, ART4, COPS6, PLEKHA8, MPRIP, ESYT1, IST1, ZNF616, MMP8, SNRPD2, FAU, PRKAB1, DNAJC15, UQCC1, MASP2, MRPL1, ZNF30, TM2D1, SNX10, HINT1, DSCAML1, MRPL52, SQSTM1, PAXIP1, IGLV3-22,
TNRC18, ZNF672, SYT8, ZC3H18, GNRH1, COLGALT1, DACH1, UBLCP1, NUP93, IL17RC, PSD4, ANO4, PIAS3, ANKRD53, NUP133, HTD2, VPS36, ADGRF3, PIN4, UFSP1, PHAX, ATP8B1, CAPN13, NAALADL2, RBFA,
ZNF451, PHLPP1, RASAL1, PSMD5, TPP1, STEEP1, ZDHHC9, CYB5A, NECAP2, UNC79, PDE7B, CD82, BRI3, PLA2G7, SLC25A48, RABGEF1, TIMM13, YIPF2, ANO7, PTGER4, EPB41L2, COPE, ZNF107, HAT1, SPOCK1,
SHANK2, HNRNPL, HSF2, PTBP1, RPS10-NUDT3, EXOC5, RCN1, GHRHR, TIMCC, LRRC52, FDXR, DRC11L, RPL35A, FMO2, VMAC, CLSTN2, MARCHF7, MTFP1, TBCD, TREX1, NOSIP, SLC30A7, LAMTOR4, EMC6, GADD45A,
TLE4, EIF3J, RPN1, ETFRF1, APOD, PTRH2, TRIM38, AP2A1, EMP3, MCMBP, ZCCHC24, P3H3, KLRC4-KLRK1, LCA5, ZYX, FOXA3, HSPE1, MTF2, BLOC1S1, OGFOD2, PIAS4, GARIN2, SNIP1, RDH14, ANXA1,
NKX6-1, FAT2, FBXL9P, H2AC21, NDUFC2-KCTD14, PTPA, RNF20, BHMT2, JMJD7, ARPC3, RNF38, C1R, DHX15, ABL1, ZNF569, ANKRD34A, EP300, JPH1, TMEM42, CASP7, STAG1, ADGRF5, NBAS, BORCS8, PPP1R8,
CHST10, LTV1, SOX7, PHIP, AMTN, ZKSCAN3, SUN2, C2orf76, FAM216A, FRMD6, MCM8, TK2, RALGAPA1, DEFB134, COPS9, NICN1, HSPB2, ZDHHC13, SSX2IP, OSTC, RBP5, GLUD1, POLR3E, ATP8B4, PPEF1,
ADAT3, SIX2, RPE65, SLC25A3, NKX3-2, RND3, RHOBTB2, KAT5, NUP188, PSMD7, U2AF1L4, ZNF283, ZNF93, ELF1, RSPH1, CD53, TXNIP, CD99L2, PPP2R5B, GLYCTK, ZNF512, RCL1, EXOC4, CDCA8, SPACA6,
MPND, ARHGAP22, ZNF791, RSRP1, HDX, KCNF1, GDF15, IRGQ, ILK, TSPYL5, PERCC1, HOMER1, RCCD1, CERS6, PRR16, LRRC4C, MEGF9, VAC14, ATN1, METTL13, PRR14, E2F2, PPWD1, ZNHIT6, ING3,
MRE11, SYT7, SREK1IP1, KBTBD8, PSIP1, LRPPRC, GNB1L, GAD1, SLC17A6, HTR1A, DGCR6L, DCP1B, DUSP1, MISFA, RPL36, ZNF264, SMC5, MITD1, TOMM7, ULBP3, PKDCC, ISY1, KXD1, CABLES1, SERBP1,
SHOX2, LRRC9, CSMD3, TOPBP1, LANCL1, TXNDC17, H3C1, GNB2, MAP2K5, MTARC1, RPL11, DFFA, GADD45GIP1, HNRNPUL2, RCOR2, ZNF709, WDR3, PALB2, MLIP, CCDC174, ABCB8, MON1B, PDCD6IP, SBNO1, RRAGA,
ZNF654, CLCN5, NPLOC4, LSM8, CPEB3, ALG10B, NCOA7, PARVA, GSTCD, PCNX4, CAMK1, H4C7, ZFAND3, ZNF394, COX17, TBCEL, GPM6A, H2BC5, ZNF57, THEM4, RBAK, MMUT, NABP2, CD70, PCBP2,
CUL5, TRIM25, SCGN, TSNAX, ZNF483, UFM1, ORMDL3, TRMT61A, PCSK1, AGTPBP1, RIC8A, TRAIP, RFNG, CTU2, OAT, YIPF1, DHX16, GRK4, BCL9, TRIM56, PROSER1, PEX2, ECSIT, RASGRF1, NIFK,
TNFSF15, PLK2, IDH3G, MRFAP1L1, PPA2, VWA1, THAP4, FAM107B, ULK4, OSBPL8, SMURF1, EXOSC1, PGBD4, PNPLA7, TOP2A, PRKAA1, CLSPN, PFDN1, MYO1E, TMEM134, CALCOCO1, TWF1, FBXL13, FBXL17, RNF19A,
MRPL21, PNPLA6, CYP4F3, PRKCI, NPHP4, NOL7, ERMP1, FHOD1, JPT2, GLUL, MSANTD4, PSPC1, PUS3, FANCL, PHACTR4, MAP10, FBXO36, PSRC1, CCDC175, TSNAXIP1, ZNF501, MRPS28, TNFAIP1, WRNIP1, SMPDL3B,
BRD10, ZBTB18, BMPR1B, WDR77, CAMSAP2, C11orf24, TENT2, CHFR, KIF15, PEX11B, BPIFC, DDX42, STXBP5L, VWA3A, ITPRIP, CHRAC1, ZNF766, GHDC, XPO6, GOLIM4, ANKRD13D, PITPNM1, NARF, FBXW7, YDJC,
RABEPK, MYO9B, GATAD2B, RASGRP3, IFIH1, SLC25A36, KCNH1, CALHM4, PLA2G4B, TRAK2, JUND, MTDH, MDN1, TRAPPC12, TMEM177, MED30, C1orf116, HSPA14, IMMP1L, SPOCD1, JAG1, WDR19, AIFM2, ABCC12, SNX4,
TATDN2, KLHL5, ASPM, H3-3A, EPGN, PMAIP1, LAMB2, TOMM5, SYNE3, ZFP1, TTC17, RSPH14, BCAR1, STOML2, PPP1R15A, TRIM8, CLPP, JUNB, TUBB2A, PET117, SDHAF3, ZNF684, NR2F6, VARS2, RPF1,
KIAA1143, TYK2, PARD3, SMAD6, HNRNPA0, DBNDD2, RELCH, CCDC32, MED12, DUSP5, ZKSCAN4, WDR82, PIH1D2, TTC27, LZIC, RIIAD1, EFR3B, RUNDC1, PRC1, STUM, RNASE12, NHLRC1, TMEM115, SEZ6, NUDT8,
SLC25A16, UBR1, CRAMP1, PFDN4, RNASEH1, PDCD2L, ZNF471, C1S, SF3B5, CPEB2, ISG15, SMIM31, DNAAF2, HSPBAP1, POLR1E, SPTY2D1, SP7, DYNC1I2, NOP16, TOR1AIP2, CPLANE1, SMNDC1, BAD, STARD4, TCN1,
MNT, CKLF-CMTM1, DCP1A, RHCE, SETMAR, RGS5, HDLBP, GOLGA8A, GOLT1A, KIAA1586, CYBC1, RAN, ERO1B, EYS, G2E3, PNLIPRP1, CTNNBL1, TMEM39B, IL40, CENPL, FOXM1, CEP68, CPEB4, CCNT1, RTBDN,
H2BC26, ZNF285, MVD, AHSA1, U2AF2, PGR, CHM, NEK11, GPX8, DHX37, IFNAR1, ROPN1L, WDCP, FGD6, TPRA1, IFT43, KBTBD7, SLC17A3, XRN2, PRR11, PTPN13, TMC1, TOR1A, COQ6, NPY1R,
VASH2, PAK5, CRYBG1, ZNF462, RSPRY1, C14orf132, ZNF615, MRPS18C, NBPF1, ACTR3, PKIB, CEP152, PPFIA3, SLC9B1, POLR3A, DHX57, DELE1, DNAJC30, UBE4B, GAS2L3, RAB26, RBM48, DERA, CMPK2, SIKE1,
TIMM9, ZNF410, NUP210L, PSMA2, URM1, CDC42SE1, PKP1, PDCL, HIGD2A, BTN2A1, RCAN1, HMG20B, PLCB1, HSPB2-C11orf52, DPH3, THAP3, CC2D1A, GNA14, NHP2, EEF1E1, ZNF180, CEP85, CD151, SYBU, OMD,
MESP1, CCDC6, ZUP1, MYC, HTRA2, ATP6V0D1, GOLPH3L, RTL10, LFNG, FOXJ3, EDDM13, ANKH, ZDHHC21, PIP4P1, TRIM69, SEPTIN2, NLGN1, DDX50, SMARCA4, TAF10, WRN, RASA1, TLE1, APOF, ADGRA1,
WWOX, TRMT112, SLC25A37, SCAI, TXNRD1, CTSC, YARS1, IGSF8, RUNX1T1, ZNF274, UFSP2, THRAP3, SIRT3, PIP5K1A, SLC14A2, FUBP1, TDG, MAP7D2, ABCA8, AK2, LMAN2, PDF, IZUMO4, TAF6L, TSPAN5,
TMEM109, UBXN6, RPLP0, UBE2T, ABCD3, LIPG, ATP6V1D, ANKS3, ACAA1, PRDX6, RPS25, TRIM4, FLVCR1, PTRHD1, H1-10, EDC4, SYS1, SCAF8, FAM228B, FBXO3, CYB5R5, LMO1, FTO, FANCG, ERBB3,
PLCD3, EIF3A, BIVM, CLHC1, HSBP1, SCHIP1, KIN, SF3A3, YPEL2, PLCB4, ITGA7, EPC2, AP5M1, TMED8, IL6ST, ZNF540, NSDHL, BPNT2, MED20, UGGT1, GSKIP, SP4, C16orf86, ISL1, STK40,
ABCC11, ELAVL2, COA4, DNASE2B, FGFR1OP2, SMARCD1, ANKHD1, CLEC7A, TRPM2, S100A1, TIMM29, TRPM8, ILF3, NAA80, C1orf162, RAB3B, ODR4, KIF6, CCDC28A-AS1, HDGF, SIAH2, ZNF821, SNAPC5, UPRT, CRELD1,
ZNF675, MAEA, BRWD3, MRPL54, NSMCE1, PDSS2, REX1BD, RRP9, OCIAD2, ICMT, DNPH1, EIF6, RERGL, CENPE, CANX, UGT2B7, KIF5C, ZCCHC17, SLC2A3, MCCC1, ANKRD7, RPS7, CYP46A1, ATF7, DR1,
MBD5, GGT7, BCDIN3D, GORASP2, FEM1B, ZNF837, TTC31, GCSH, PRDM10, MMD, TNKS, RETSAT, UBE3D, LTBP1, CTDSPL, RPL7, CHRNE, ENTREP1, IRF9, PRKAR2B, JUP, TPRG1, KCTD5, MTR, SGSM2,
LUC7L, LIPT1, ACBD6, UBR2, EXOSC5, DDX43, UBFD1, CNOT4, ZNF835, ENY2, SCML1, FUCA1, FMC1, MRPL16, FAM53C, UBE2B, KAZALD1, EHHADH, GCNT3, MED17, IFTAP, RMND5B, GET3, ACSS1, RFC3,
ZNF440, NCAM1, NAA60, EML2, C6orf52, PIGM, TMTC2, MAP4K3, GOLGA7B, ITPRID1, OAZ3, UTP25, MRPL19, FIMP1, CCKAR, TYW3, ATP7B, TAF7, ARAP1, GPD1L, KIAA1671, INPP4B, MYPOP, SLC35F2, SMURF2,
APELA, SPATA33, ARFIP1, DGKI, UTP23, CACNA2D4, CRYZ, EXOSC8, HABP2, CTSE, PRM3, GSE1, SLC52A1, POM121L2, PIKFYVE, UMPS, ZNF585A, HNRNPAB, ADH1C, NDUFAF6, PSMC5, CEP192, MRPS2, SLC35E4, KLHL4,
MTTP, FRMPD3, EFHC1, COMMD1, SACS, FEZ2, ABHD11, TGDS, ZNF789, ACLY, BLMH, CDH24, YWHAG, COA1, CDHR3, B4GALT7, WDR7, SLC25A35, FBXO40, MSH3, FNIP1, DUSP11, DYNLT2B, IPPK, CZIB,
ATP5F1C, METTL5, PLEKHB2, PPP2R5C, EFHB, VSIG10L, B3GNT5, HMCES, DNAL1, ZDHHC5, LSR, PCDHGB2, SEMA3D, DHRS13, ZNF267, RAP2B, FAM114A2, USH2A, MINDY2, RBM26, ENHO, FOXD3, GIT2, COX15, CXCL5,
VPS53, TULP3, TTC32, HYKK, WFDC2, GFOD1, TTC39C, C1QTNF1, SF3A2, TGFBR2, ELF2, SGK1, PEAK1, CPPED1, TSR2, PTER, TCTA, CHURC1-FNTB, C2CD2L, CREM, PARS2, CFAP20, SCG5, RAB36, ALKBH2,
NAP1L6P, SATB1, BTK, SLC37A3, DUSP2, LMTK2, ACO2, DORIP1, SETD7, SIL1, IFT52, USP49, BNIP1, OLFM1, EDAR, TMUB2, PRDX3, ZNF740, PRPF39, GTF2E2, IGFBP3, DIDO1, SARS2, TRAFD1, ARPC2,
TTC9, SGF29, CRACD, LOC112694756, HIGD2B, SEC14L1, ATP6V0A2, PDE10A, SLAIN1, NAIF1, LGALS8, GC, CANT1, DCDC2, NRF1, SARAF, ZNF737, TRAV8-3, EVI2B, KLRK1, EIF4E, CLEC2A, ZNF174, HSPA4, PPP4R3A,
BRD8, NDUFV3, UTP18, NNAT, IGLV3-16, TAF15, FMNL2, HLA-DMA, SKIC8, INPP5F, CAMTA2, SLC16A11, TMEM51, SYAP1, WNT5A, PLGRKT, HCFC1R1, PCTP, CYP27A1, DCDC2B, PPP1R13L, DPP6, CEP78, TARDBP, AVPI1,
VPS37A, HROB, CLCN2, SAXO1, POPDC3, GRHL1, CRTAP, METTL25, ARG1, SND1, KRT7, HDAC1, ZFYVE27, BSND, FAM120AOS, NR1H2, KANTR, MTCH2, UQCR11, CFAP92, TMEM131L, MAN1A1, UCK2, FOXB1, SEMG2,
ZNF470, LAMTOR5, ALDH1A3, ERAP1, HAX1, ZBED11, SLC66A3, PSMB4, FAM227B, ALKBH3, AFAP1, ABHD3, TMEM208, CLYBL, MAML2, CPSF4L, MAJIN, KRT2, TMEM232, FASTKD1, UGP2, EPRS1, OS9, PLXDC1, EXD1,
VPS13A, ZFP62, PRMT5, KDSR, PTPMT1, ANKRD42, WFDC10B, TENT5A, LRRC58, SH3D19, SNAI1, NT5C3A, ESPN, RBBP5, PLEKHO2, KRTAP5-7, ZNF14, LETM1, PHF5A, PET100, RSBN1L, PCMT1, CAAP1, FXR2, SEC22B,
THOC2, ALDH5A1, DHTKD1, SH2D4B, POLL, OPA1, TMEM218, FNDC3B, DPH7, CXCL8, SPECC1L, UPP1, NAP1L2, MLXIPL, FUNDC1, SSU72, MRPL20, NREP, ZW10, HELZ, HOPX, IFT54, ZNF461, SDR42E1, OSBPL1A,
VSTM2L, SNX3, ST3GAL6, CBLB, NPM2, YTHDF1, KNL1, RPS26, CLDN18, ZNF639, ENDOV, SETD3, MANSC1, CIT, ELMO3, PCDHB2, TEX10, RILPL2, UBE2Q1, ACIN1, TMEM72, GOLM2, MFF, ZNF404, CDIP1,
RNASE7, C22orf23, TLN1, PHKB, GATA6, ZNF219, POLR2G, TXNRD2, TMEM248, AP1S1, ALG1, EVI5L, BLTP1, MRPL58, PLIN5, MTCL1, LMO7DN, ZNF655, TNFSF10, UBA52, COMMD7, GLB1L2, TRAPPC10, SAT1, HYDIN,
DDX6, IQGAP3, ABT1, FAAP20, STARD7, ASB3, CDKN2AIP, CYP2R1, PDE11A, LIG3, SLC20A1, NOP53, ZNF214, ELF5, MAF1, AHR, DRC8, SSTR5, NDUFA5, TIMM21, DNHD1, BDP1, UBE2V1, DDX47, THOC6,
NUDT5, KCTD21, IRS1, ATP8A1, TSLIG3C, CMSS1, FADS1, SETD6, ENTPD7, SGCZ, AVPR2, CHCHD4, PTGES3L, KDM3B, RABIF, KCNU1, PIK3IP1, TCN2, TZMP1, BSPRY, TLR6, SNRPD1, ZFP14, RBM7, IDH3B,
RBM47, GALNT4, DUSP16, GLB1, ARHGEF12, DLGAP5, NDUFAF5, MATR3, SPATA13, SPTAN1, NR0B2, SHC4, HINT3, HIBADH, SLC2A8, CCDC191, ZNF226, MRPS12, CDADC1, HSD17B6, RTL8A, ALG3, ZSCAN32, ST8SIA2, PPP1R42,
PIH1D1, TCFL5, MIDEAS, TOMM22, FRMD4B, AGFG1, SNX8, RFPL2, ACOX3, TMEM267, ZCCHC10, ZNF441, EBPL, LCTL, SLC25A14, KIAA0319L, POLR3B, CHRM5, AAMDC, UBA6, RUFY2, BRMS1, GMPS, LAPTM4A, LRCH1,
BEST1, STT3B, C1RL, PAFAH1B2, FADD, CFAP251, WDR64, SPC24, RPL12, RABGAP1L, NPDC1, ITPR1, WDFY3, THEM6, CRCT1, AGPAT4, TSPAN4, TOGARAM1, REEP4, SRRM5, HESX1, MCMDC2, COPB2, PARPBP, ITGB1,
CMC2, ALG8, PABPC1, ALDH3A2, ORC6, PRIM2, SLC44A1, DNAJA1, DFFB, DOCK7, ARFGEF2, LMBR1L, ST20, ITPKB, PPIL3, SACK1D, FBXO48, ZNF776, CUL2, WDR74, PDRG1, ASB4, LAP3, UBE2F-SCLY, MMP12,
NSUN3, EXOSC3, MCRS1, ZFP69B, ZNF570, GANAB, USF3, PLCL2, TM9SF4, PPM1B, ALKBH7, KAT6A, FGF1, ARL9, ARHGEF16, PPP2R5D, MEI4, CHKA, PDCD5, VTN, COX5B, APEX2, TRGV1, MEAF6, TUBGCP6,
FAM111A, RBBP8NL, PLEKHG2, ENO4, MARS1, KMT5A, SENP8, KLRG1, TATDN3, MTUS2, CBFB, RPUSD2, ITGA10, KRTAP9-6, PSKH1, PRMT7, GRAMD4, PROM2, RPS10, CARINH, CSTF1, CRTC1, FKBP10, KIF1B, RAB17,
RHOC, BMAL2, AMIGO3, MRPS6, ABHD12, TMEM260, CFAP97, BCKDHA, NUDT15, OGA, DNAJC18, SRSF11, MROH1, DPY19L4, SNAPC2, ZNF454, ISX, ZNF302, ATG16L1, PRR15, CHGB, IKBKG, PRKAR1A, DEGS2, NIF3L1,
CCDC7, SOCS1, QRSL1, NIPSNAP2, MED21, PPP1R35, NUP42, TPD52, CNN3, ZWINT, OBI1, ANXA4, GOLM1, KIF20A, ARSK, AIG1, ZNF668, HYCC2, SAMD13, PNISR, CCNL1, WDR24, SDR39U1, MOB1B, SAMTOR,
EDEM2, PCSK5, ATP6V1E1, YARS2, PIK3R4, ATG10, METAP2, PCDH17, CFAP410, HDHD2, EMC2, ABHD15, MGRN1, ACYP2, TBKBP1, SLC9A9, MRPL4, CSTF2T, GNG10, NDRG1, TRAM1L1, TSHR, CYTH1, DNAAF5, SYTL1,
MYCL, NKTR, CARMIL3, CXCL13, ZNF714, PRMT2IP, ZNF221, AAR2, RBMS2, TRUB1, ZNF253, NKRF, ARHGAP12, PRSS51, QPCTL, H2AC7, SNRPC, PPARD, RAD23B, ZNF84, SYF2, SCAP, GSK3A, RGS20, PRKRA,
RAB8A, TNFAIP2, CDKL3, LEO1, RRH, MPPE1, MAMSTR, PSMA6, USP5, ABAT, PANO1, COMMD2, HDAC8, TEX14, ATP5IF1, VPS4A, TEX55, TBCCD1, STOML1, GLI3, CACNG4, CLINT1, CDCP2, TP53BP1, RRP15,
PLPP1, ADAMTS18, PRKAB2, PEX6, TXNDC11, PRRG2, TAF13, ZNF154, TIGD2, SLC7A7, ZFP91-CNTF, ZSCAN5A, RAD54B, LRP10, LRRC40, VIPAS39, MAPK14, GSR, ERICH6, RBM41, HNRNPK, RIGI, TMEM167B, ATP5MF, TBC1D8,
LRRC71, UTP6, CHURC1, ARFRP1, ATP5F1A, AASS, RAB4B, INSL5, TOR2A, GOSR1, SLC35E1, DCAF15, PINX1, PGGT1B, PHB2, RAB10, NAT1, CRLF3, MKLN1, CLTB, COPS3, TUB, EXOC1, GPR119, ARV1,
FBXO8, GIPC1, DNAJB2, UBL5, ELL2, CHORDC1, LMAN1, SART3, TMCO1, UBA5, HSD3B1, GDF5, KPNB1, FASTKD4, SETDB1, WDR27, MIEF1, FAM8A1, MYCBP, MIR1915HG, ZNF548, ARL2-SNX15, GRHL2, ANTKMT, PDE4A,
SYNJ2BP-COX16, PPME1, ACHE, PRG3, SNCB, NARS1, GCSAM, MORC3, SP1, GIMAP8, CAT, NRGN, SYNGR3, MARK2, C9orf72, RRM2B, AP5Z1, NUCB2, AOC2, TSPAN8, KIF11, WIF1, MPP1, SLMAP, KCNK16,
CD68, HIF1AN, HCFC2, HNRNPUL2-BSCL2, HIP1, OSCP1, CIRSR, B3GALT5, PAK6, ANK3, UGGT2, KIAA0319, TMEM234, HNRNPR, GTF2A1, ANO6, MSX2, DPY30, AMN1, AP3B1, NRXN1, METTL8, MDM2, ARL2BP, SFT2D3,
RUFY1, ZNF384, TAF1A, NRP1, ACTR3C, LMNB1, SKA3, PELP1, RNASEK-C17orf49, NEK4, AFF4, VTI1A, ACACB, HSPG2, OGN, ENSA, MPP3, CACYBP, RRP1, ZNF169, HTR5A, RNF44, AFG3L2, USP15, NOXA1,
LAMP1, ATG9A, COG6, GDPGP1, EHD4, ZNF148, ARAP2, NANS, MKNK1, TRMT61B, LNX1, CD46, CDC23, HECTD3, ATP5PO, TMEM230, RALGPS1, MORN4, PPP1CB, GALT, NUMB, SCOC, NDUFB9, KLC1, MRPS35,
ILKAP, ZNF670-ZNF695, MRPS15, FBXO34, PCDHGA6, LRRC75B, ATP5ME, SLC17A5, PCARE, DTWD1, SNRNP25, FNBP1L, STPG2, ARHGAP19, MRPL22, COMTD1, BBLN, AP4E1, IRS2, TSR3, TFE3, LDLRAD4, TMEM62, THBS4, PPIB,
KLHL28, METTL18, HAUS8, COMMD9, IFT172, COG3, STYX, ABRACL, MAP3K20, RGMB, FIBP, ZNF117, PARD6A, RPAP3, HSPD1, AP4S1, GATAD2A, NUP153, C4orf36, SPAG5, SNN, ENPP4, SLCO1A2, MCEE, ZNF678,
CDCA2, VWA8, CREB3, ZGRF1, FRAS1, LPCAT4, CDC26, LPIN1, MGP, SIN3B, MBOAT4, C2CD4B, NUP155, CCDC184, SHCBP1, LAMC1, PQBP1, SEPTIN10, IGFALS, WAS, USPL1, KCNJ1, HSP90AA1, PFDN2, PNMA8B,
LIFR, ZNF830, AMER1, SLC25A17, FMO5, HSD11B1L, MAPK10, ZDHHC24, UBE2W, TCTN3, KDM5D, ZNF484, SGK2, ERC1, RAD51C, UAP1, RFTN1, RGS3, TM4SF4, SEC14L2, TSEN2, FHAD1, TMEM106C, MAPK9, ZNF613,
ACADL, BEND5, SUCLG1, RBM6, CCAR2, AKIRIN1, ZNF197, CEP104, COX7A2, PLD2, MOCS3, H2BC21, AKAP7, STX4, ZBTB10, EML6, ANXA6, ANAPC4, DIP2A, BLOC1S5-TXNDC5, BIRC2, CREB3L2, NFE2L3, ARMCX1, SPINT2,
RABEP1, SUGP2, TRIM68, MYH9, PROCR, CALR3, WNK4, ZNF764, SYVN1, HILPDA, EGLN2, PRRT1B, DDX18, ZNF502, KDF1, ZNF609, GPR21, MRPL47, ZSCAN31, ZFP37, ZNF425, FAM53B, COQ10B, LNP1, EIF2S1,
CDK16, PCDHA11, ZNF17, SCAF11, SSRP1, ERICH1, FAM13A, ZSCAN25, CFAP276, RESF1, TLE6, ZNF181, SEC61B, LMAN2L, BAZ1A, PCLO, BBS10, PIK3CB, CENPW, ADAM22, TMEM91, PIK3CA, SNRPG, SIDT1, KL,
ORAI3, RAB39A, MCF2L, CEP250, LGR4, MINDY4B, EIF3E, EBF2, TM7SF2, LY96, DMXL2, RAB3IP, OR7A5, ZNF317, COA3, CCDC77, CENPU, RBM15B, ABRAXAS2, RAB34, IL17RA, MYL12A, IGF1, OCC1, STON2,
PRSS27, CCDC159, ZNF763, RPL5, MORN3, HS2ST1, CCNA2, RPL37, ATP6V1C1, MYOF, ZNF281, SELENOH, PNLIPRP3, TLR3, FAM220A, ZNF586, ADAMTS6, WIPI1, UPF3A, SYP, NPRL2, TMX4, STX16-NPEPL1, KCTD12, NADK2,
KYAT3, LRRCC1, DET1, TRMT1L, RBBP9, UHRF2, B4GAT1, ZSCAN1, MTRNR2L8, NPS, FAM187A, SNX1, RWDD4, ZBTB45, CFAP70, WDR38, BABAM1, RPAP1, PAK1IP1, UVSSA, SLC25A15, ZNF778, VAMP4, FAM170B, SMC6,
FZD1, ZC3HAV1, ATG14, SLC49A4, GUK1, PPM1H, RAP2C, INO80B-WBP1, MAP3K8, LRRC61, KLK2, BTBD10, ZSCAN30, DIPK2B, HMGCR, SF1, NFKB1, INAFM2, EMC4, GFM1, ZNF141, POP5, ZNF101, COPS5, SPAG7,
FGF18, CCDC141, SVIL, RNF122, PGBD1, IRF2BP2, RAP2A, RWDD1, SORBS2, SPNS1, ARL1, NCEH1, RPE, EBF1, IFT122, ZDHHC1, ZNF681, LIN7C, TRAPPC9, CEBPE, NAPA, ZNF599, ZNF136, UBE2L5, UBA1,
SEMA6C, PABPC4L, CELSR2, RPRD1B, ALDH4A1, PAPPA, MYADM, ZNF428, USP37, CYB561D1, POLR2A, SRSF10, LTN1, TCOF1, POFUT2, HOXC9, STARD3, RRAGB, ARHGAP42, DDX55, FHIP1A, DLG1, CSNK1G3, IBTK, FADS2,
PATZ1, VSTM2A, TNIK, INIP, ADGRL2, SOS2, GPR107, SYDE2, HENMT1, SNX5, CEP162, TNFRSF1A, MPC2, MIDN, ADGRE3, CRTC2, ERP44, NKIRAS1, UBA2, IQCH, KRT80, WWP1, MRPL46, C8B, TMEM129

Transcription factor: NKX3-1 (NK3 homeobox 1)
